Phenotype: Lentiglobus
Species: Homo sapiens
Database: Human Phenotype Ontology gene annotations
Description: Exaggerated curvature of the lens of the eye, producing an anterior or posterior spherical bulging.
Identifier: HP:0011527
Parent terms: is a Abnormality of lens shape

Genes with this phenotype in their diseases (3):
- ERCC6 (ERCC excision repair 6, chromatin remodeling factor): Cockayne syndrome type 3 (ORPHA:90324, very rare)
- ERCC8 (ERCC excision repair 8, CSA ubiquitin ligase complex subunit): Cockayne syndrome type 3 (ORPHA:90324, very rare)
- OCRL (OCRL inositol polyphosphate-5-phosphatase): Oculocerebrorenal syndrome of Lowe (ORPHA:534, occasional)
